negative regulation of production of miRNAs involved in gene silencing by miRNA
Homo sapiens, miEAA, miRPathDB GO Biological process mature

microRNAs (6):
hsa-miR-145-5p hsa-miR-29b-3p hsa-miR-30c-5p hsa-miR-34a-3p hsa-miR-663a hsa-miR-9-5p
